spondyloepimetaphyseal dysplasia, Strudwick type
Danio rerio, Alliance of Genome Resources disease annotations

A spondyloepimetaphyseal dysplasia that has material basis in mutations in the COL2A1 gene which results in short stature and multiple skeletal abnormalities (lordosis, scoliosis, flattened vertebrae, pectus carinatum, coxa vara, clubfoot, and abnormal epiphyses or metaphyses).

Identifier: DOID:0080028
Synonyms: dappled metaphysis syndrome; SED Strudwick; SEMDC; SEMD, Strudwick type; SEMDSTWK; SMED, Strudwick type
Parent terms: is a autosomal dominant disease; is a spondyloepimetaphyseal dysplasia; is a syndrome
Evidence codes: IEA electronic annotation

Associated genes (2):
- col2a1a (collagen, type II, alpha 1a): implicated via orthology, IEA based on COL2A1 (Hsa)
- col2a1b (collagen, type II, alpha 1b): implicated via orthology, IEA based on COL2A1 (Hsa)
